AHCTF1 (AT-hook containing transcription factor 1)
Homo sapiens, ChEA3 tissue library, fibroblast

Content: genes co-expressed with the factor in samples of this tissue

Co-expressed genes (300):
IPO7, IPO5, PRKDC, HEATR1, NUP153, DDX21, DHX9, TASOR2, XPO1, NUFIP2, ANAPC1, CNOT1, NUP205, PDS5A, SMCHD1, CKAP5, XPO4, GEMIN5, HNRNPU, TRIP12, CSE1L, ATP13A3, RIF1, NUP155, SUPT16H,
SACS, RBM27, WAPL, TOP2A, ANLN, ICE1, CDK12, UTP20, PANK3, NDC1, NUP98, RBM12, OPA1, PIK3C2A, LRPPRC, RFWD3, TAF4B, HSPA8, XRCC5, CAB39, HASPIN, HSPD1, G3BP1, TOPBP1, ALMS1,
USP24, ETF1, STRN, TNPO1, RANBP2, KPNB1, CENPI, MED13, DDX6, CSDE1, BRIP1, XPO5, ECPAS, MCMBP, CAPRIN1, PTBP3, BUB1B, ERCC6L, PPP4R2, USP9X, HSPA9, AC021106.1, FGF2, UBA2, PURB,
ARPP19, KLHL15, NUCLEOLIN, POLA1, NUP50, HAUS6, TMPO, SELENOI, RTTN, WDHD1, TICRR, OTUD4, TAOK1, CHD1, NSD1, CBL, CHD8, NPM1, NCAPD3, KNTC1, DHX15, JPT2, SERBP1, SMARCA5, CEP192,
HUWE1, AGPAT5, SUZ12, CDC25A, UHMK1, NCKAP1, PRKD3, CDCA2, KIF11, U2SURP, SLCO1B3, TFRC, POLQ, YWHAG, BTAF1, UBE3C, NEMP1, AGPS, ABCE1, GMPS, DTL, RAD23BP3, CLTC, CBX1, HMMR,
KIF2A, KDM1A, TPR, ZP4, PBRM1, SF3B3, RACGAP1, PAICS, AFDN, HSP90AB1, ARFGEF1, SMARCC1, EPB41L4B, SRPK1, LRBA, TCF20, BRCA2, XPO7, HNRNPK, TBC1D1, KIF5B, CD2AP, ARHGAP19, ZMYM4, CENPF,
FANCI, G3BP2, AGFG1, ZDHHC20, DNER, USP7, CIP2A, NRIP1, STIL, ACACA, YES1, MASTL, FRYL, DDX18, RP11-566K19.11, PRPF8, MCM4, NUP188, BUB1, OXSR1, RRP1B, AFF4, MTOR, MEX3C, TOP2B,
SRSF1, TOMM70, EIF3A, MED1, GSTCD, ORC1, UGGT1, FMNL2, MACF1, KIF15, CCDC88A, POLR1A, RLIM, URB2, SP1, PSME4, QSER1, NUCKS1, MCM10, WWC1, CRKL, EIF4G2, SLC39A14, MTMR12, ANKRD17,
USP12, EP300, PPP1CC, NUP58, HIPK1, IQGAP1, PHF3, TPX2, CEP170, GTF3C4, SMC2, RNF169, KNL1, PRR14L, PPIF, LARP4, DEK, ASXL2, SERPINB4, LARS1, LARP1, PTPRJ, PIP5K1A, SYNCRIP, FUBP1,
NCAPG2, GINS1, SPAG5, HSP90AA1, RRM1, ATR, VIRMA, HNRNPL, DCAF1, MDN1, NOLC1, DDX3X, SYNE2, DDX17, KIF14, NSUN2, RBL1, GNA13, SPRED1, MED14, CUL3, URB1, TMED8, CEP55, TTI1,
ARB2BP, TNKS2, UBE3A, PLK4, CERS6, CDK5RAP2, ECT2, STT3B, AFG3L2, BNC1, WWC2, JMJD1C, GPD2, NR2C2, UBR5, SMG1, TSR1, RBM12B, NCBP1, ARFGEF2, NET1, CCDC47, MAPK6, MLEC, MKI67,
DIP2B, ZNF507, CBX5, QSOX2, EXO1, ARHGAP11A, PICALM, ASCC3, FAM169A, PPP4R3A, BLM, IPO11, EIF4G1, PRRC2C, RFC1, MTREX, SPAG9, IGHV1OR15-6, CHD4, WNK1, MIB1, KIF4A, NUP160, LMNB1, USP37
